# thymoma

Organism: Mus musculus
Source: Alliance of Genome Resources disease annotations
Evidence codes: IEA electronic annotation

A thymus cancer that derives from epithelial cells located in the thymus. The tumor cells in a thymoma look similar to the normal cells of the thymus, grow slowly, and rarely spread beyond the thymus.

Associated genes (2):
- Aqp4 (aquaporin 4): marker via orthology, IEA based on AQP4 (Hsa)
- Dnmt3b (DNA methyltransferase 3B): implicated via orthology, IEA based on DNMT3B (Hsa)

Identifier: DOID:3275
Synonyms: thymomas
Parent terms: is a thymus cancer; is a Complex and Mixed Neoplasms
